# JDP2 (Jun dimerization protein 2)

Organism: Homo sapiens
Source: ChEA3 tissue library, lung
Content: genes co-expressed with the factor in samples of this tissue

Co-expressed genes (300):
KLK5, TACSTD2, JPH2, HMGA1P5, GPRC5A, OBSL1, TRIM29, UPK2, THAP12P8, CST5, ECEL1P1, SORCS2, ALPP, RXRA, GPR78, TMEM139, KRT13, TMEM278, MAB21L4, RP11-736N17.9, MYH14, PANX2, KLK7, TMEM184B, CACNG4,
ATP6V1B1, FBRS, MUC20, EVPLL, PALM3, CLDN4, IGFBP3, MAL, ALDH1A3, GPC1, SOX15, PLEKHG6, TRIM17, BOK, RP5-878I13.2, AMN, PPL, TMC4, SH3GLB2, CLDN7, VGLL1, ANXA8L1, ANXA11, QPRT, ICAM5,
CYTH3, MICALL1, OSR2, VASN, DUXAP2, PIEZO1, BAIAP2, ARHGAP23, WNT7B, CHPF, KL, PLD2, RP11-719K4.3, KIF1C, NHSL3, GRAMD2A, JUND, RNF224, PXDC1, NAT2, DAPK1, GREP1, NRARP, ITPRIPL2, RAB43,
CAMSAP3, RP11-989E6.13, WWC1, TPRN, TEAD3, DAG1, SLC6A9, TNFRSF21, ABCD1, C6orf132, ZNF358, SULF2, CAPN1, CITED2, CNOT12, SESTD1, ZBTB22, TRIB1, SLC25A25, FHDC1, SRMS, TRPV6, RP1-4G17.5, DAB2IP, NEDD9,
RFX1, CDC42BPB, CLDN9, ITPKC, PABPC4, MEX3D, EXOC3, TLE1, KLF4, RAB17, PKN1, WFS1, CAMK2G, GATA2, ZFAND5, FAM174B, C22orf23, KLK8, EPHB6, ANXA8, BCL9L, ICAM4, PTGES, MAG, GATA6,
CTXN1, LDLR, SLC29A3, AC254995.1, EPS8L1, MBOAT7, DAP, IGLJCOR18, SLC28A1, FTH1P19, NCOR2, PLAAT3, ZER1, CDC42EP1, GIPC1, FOXO4, RGL3, CASKIN2, PTGIS, PROSER2, ZNF865, AMOTL1, THNSL2, SHROOM3, TOB2,
BICDL2, RP5-1187M17.10, REPIN1, PEX5, MEGF6, SPNS2, SCNN1A, MYO1C, C1QTNF6, RHOB, FOSB, GLIS2, SH3BP4, RP11-762N20.1, PIGQ, CITED4, SRF, RAP2CP1, AC005722.4, ZNF628, GPRIN2, CSRNP1, GDPD3, ATF3, UBALD1,
KLK6, UGT1A3, PNPLA2, SNX33, UGT1A4, SLC34A3, HBEGF, SP6, RP11-885L14.1, UBTD1, PHETA1, GOLPH3, ZSWIM4, TMEM125, UPF1, PDGFB, IQCN, RIPK4, MSLNL, OVOL1, ETS2, SLC47A2, HSPB8, BCAM, UBE2H,
JOSD1, HES5, ADAMTSL4, C8orf82, SEMA3B, FBXL19, PSCA, NLRP2, LTBP3, CDC42BPG, AMOTL2, PLPPR2, KCNS3, SDC4, SGMS2, ST14, RP11-40F6.1, RASL11A, RP4-740C4.5, NTN1, CNNM4, AIF1L, NLGN2, AC124944.4, STX19,
HEXIM1, SACK1E, ARRDC1, TREHP1, OTUD1, JUN, ARHGEF34P, GRHL2, EPS8L2, C11orf96, SH2B1, WDTC1, FNDC11, MIDN, SSH3, DNAJB2, RNF44, ZBTB4, CEBPD, LGI3, AGFG2, MAP3K11, CACFD1, ICAM1, CH507-9B2.2,
EPHX3, RNF151, MYADM, MIB2, EPS8, KCNK1, IRS2, ZNF861P, SBK3, SCAF1, TMEM63B, TSC22D4, ESYT2, FAM53C, DNM2, ARHGEF17, PCDH1, GALNT12, CRACDL, TOM1L2, ATN1, KDM6B, TMEM238, SOD3, AGPAT2,
ZFPM1, GNB2, PRR15, CRTAC1, CCDC120, JUP, SLC66A2, TOR4A, WNT9A, MSLN, TMIE, MED25, TJP2, NDST1, CDKN2B, PICK1, MINK1, SRMP1, MAP7D1, ARHGEF5, TENT4A, LMTK3, FBXO2, MEIS3P1, SLC19A2
